Organism: Homo sapiens
Source: MSigDB 2026.2.Hs, GO biological process

Members (51):
- OSBPL6 (oxysterol binding protein like 6)
- BLTP3B (bridge-like lipid transfer protein family member 3B)
- FABP1 (fatty acid binding protein 1)
- CPTP (ceramide-1-phosphate transfer protein)
- VPS13D (vacuolar protein sorting 13 homolog D)
- VAT1 (vesicle amine transport 1)
- CIDEC (cell death inducing DFFA like effector c)
- ATG2B (autophagy related 2B)
- BLTP1 (bridge-like lipid transfer protein family member 1)
- TTPA (alpha tocopherol transfer protein)
- PLEKHA3 (pleckstrin homology domain containing A3)
- OSBP (oxysterol binding protein)
- GLTP (glycolipid transfer protein)
- PHETA1 (PH domain containing endocytic trafficking adaptor 1)
- NME4 (NME/NM23 nucleoside diphosphate kinase 4)
- SCP2 (sterol carrier protein 2)
- ATG2A (autophagy related 2A)
- PDZD8 (PDZ domain containing 8)
- PITPNA (phosphatidylinositol transfer protein alpha)
- OSBPL8 (oxysterol binding protein like 8)
- PITPNM2 (phosphatidylinositol transfer protein membrane associated 2)
- PLEKHA8P1 (pleckstrin homology domain containing A8 pseudogene 1)
- OSBPL10 (oxysterol binding protein like 10)
- TRIAP1 (TP53 regulated inhibitor of apoptosis 1)
- ESYT1 (extended synaptotagmin 1)
- OSBPL3 (oxysterol binding protein like 3)
- HSD17B13 (hydroxysteroid 17-beta dehydrogenase 13)
- HILPDA (hypoxia inducible lipid droplet associated)
- PITPNB (phosphatidylinositol transfer protein beta)
- C2CD2L (C2CD2 like)
- OSBPL2 (oxysterol binding protein like 2)
- PHETA2 (PH domain containing endocytic trafficking adaptor 2)
- PRELID3B (PRELI domain containing 3B)
- PLEKHJ1 (pleckstrin homology domain containing J1)
- VPS13A (vacuolar protein sorting 13 homolog A)
- CERT1 (ceramide transporter 1)
- MTTP (microsomal triglyceride transfer protein)
- OSBPL9 (oxysterol binding protein like 9)
- GLTPD2 (glycolipid transfer protein domain containing 2)
- STARD7 (StAR related lipid transfer domain containing 7)
- PITPNM1 (phosphatidylinositol transfer protein membrane associated 1)
- PITPNM3 (PITPNM family member 3)
- CIDEB (cell death inducing DFFA like effector b)
- PITPNC1 (phosphatidylinositol transfer protein cytoplasmic 1)
- TIPE3 (TNF alpha induced protein 8 like 3)
- OSBPL5 (oxysterol binding protein like 5)
- VPS13C (vacuolar protein sorting 13 homolog C)
- PLEKHA8 (pleckstrin homology domain containing A8)
- CIDEA (cell death inducing DFFA like effector a)
- PLTP (phospholipid transfer protein)
- OSBPL11 (oxysterol binding protein like 11)

Gene list: GOBP_INTERMEMBRANE_LIPID_TRANSFER
intermembrane lipid transfer
Exact source: GO:0120009
